microRNA set: GO0005902 microvillus
Species: Mus musculus
Database: miEAA, miRWalk GO mature

microRNAs (22):
mmu-miR-19b-3p, mmu-miR-541-5p, mmu-miR-301b-3p, mmu-miR-7b-5p, mmu-miR-181a-5p, mmu-miR-15a-5p, mmu-miR-758-3p, mmu-miR-223-3p, mmu-miR-425-5p, mmu-miR-26a-5p, mmu-let-7b-5p, mmu-miR-96-5p, mmu-miR-34b-5p, mmu-miR-24-3p, mmu-miR-297a-5p, mmu-miR-340-5p, mmu-miR-17-5p, mmu-miR-122-5p, mmu-miR-9-5p, mmu-miR-324-3p, mmu-miR-362-5p, mmu-miR-149-5p
